Organism: Homo sapiens
Source: miEAA, miRPathDB Reactome mature

microRNAs (31):
hsa-miR-10a-3p hsa-miR-1255a hsa-miR-1255b-5p hsa-miR-126-3p hsa-miR-1268a hsa-miR-1268b hsa-miR-143-3p hsa-miR-19a-3p hsa-miR-200b-3p hsa-miR-200c-3p hsa-miR-203a-5p hsa-miR-206 hsa-miR-214-3p hsa-miR-218-1-3p hsa-miR-31-3p hsa-miR-320b hsa-miR-371b-3p hsa-miR-423-3p hsa-miR-429 hsa-miR-450a-2-3p hsa-miR-483-3p hsa-miR-5000-5p hsa-miR-541-5p hsa-miR-550a-3p hsa-miR-585-3p
hsa-miR-619-3p hsa-miR-622 hsa-miR-6731-5p hsa-miR-6744-5p hsa-miR-8085 hsa-miR-9-3p

microRNA set: Prolonged ERK activation events
